# establishment of Golgi localization

Organism: Homo sapiens
Source: Harmonizome dataset GO Biological Process Annotations 2023
Set type: biological process
Association: gene-biological process associations from curated gene annotations
Measurement: association by literature curation

The directed movement of the Golgi to a specific location. (Gene Ontology, GO_0051683)

Genes (8):
RIPOR1, YWHAZ, PDCD10, COPG1, CDC42, NHERF1, ARHGAP21, STK25

Link: http://amigo.geneontology.org/amigo/term/GO_0051683
